Disease: myoclonus, intractable, neonatal
Species: Homo sapiens
Database: GenCC gene-disease validity submissions
Identifier: MONDO:0014979

Genes (1):
- KIF5A (kinesin family member 5A): limited (autosomal dominant, Ambry Genetics); moderate (autosomal dominant, Illumina) PMID:12682084 PMID:23217743; strong (autosomal dominant, Labcorp Genetics (formerly Invitae)) PMID:23217743 PMID:27414745; definitive (autosomal dominant, G2P) PMID:27414745 PMID:27463701; 1 more
